CELSR2 (Homo sapiens): relations recorded in MSigDB transcription factor motif sets

CELSR2 has its expression controlled by GTF3A; RFX1; TCF3; TFDP1.